# Breast_Dai05_50genes

Organism: Homo sapiens
Source: GeneSigDB
Tissue: Breast
Study organism: Human
Platform: Custom Oligo Array
Source paper: PMID 15899795, SuppTable31

SuppTable 3. List of reporter genes used in our classifier for the ?ER+  ER/age high? group.

Genes (46):
APOBEC3B, AURKA, AURKB, BIRC5, BLM, BTD, BUB1, CCNB2, CCNE2, CDC25A, CDC45, CDC6, CDCA3, CENPA, CENPM, CENPN, CENPU, DEPDC1B, DIAPH3, E2F1, ESPL1, FST, GINS2, GNG12, H2AZ1,
HJURP, KIF23, KIF2C, KPNA2, MAD2L1, NTN4, NUSAP1, ORC6, PKMYT1, PRC1, PSMD7, PTTG2, QSOX2, RACGAP1, RRM2, SNRPA1, TICRR, TK1, UBE2C, UBE2S, YWHAZ
